# 47 XYY syndrome

Organism: Homo sapiens
Source: Enrichr library Rare Diseases AutoRIF ARCHS4 Predictions
Set type: genes associated with a disease
Resource: https://amp.pharm.mssm.edu/geneshot/

Genes (200):
ABCC1 ABCD1 ACIN1 ADAR AKT1 AKT1S1 ANKRD52 ANO6 AP5B1 AP5Z1 APH1A ARAP3 ARFGAP1 ARHGAP31 ARHGAP35 ARHGEF11 ARHGEF2 ATP13A3 ATXN7L3 B4GALT5 BCL3 BLTP2 CARM1 CCAR2 CDC42BPB
CEBPB CHD4 CHST11 CIC CLIC4 CMTR1 CNOT3 CSNK1G2 CTSZ CYFIP1 DBN1 DCAF15 DENND5A DHX34 DHX37 DHX38 DHX58 DNM2 DOT1L DSE DVL3 EHBP1L1 EHD1 EIF3B EIF4G1
ELF4 EMILIN2 ERF FBXL19 FLII FLNA FSCN1 GANAB GATAD2A GCN1 GNAI2 GPR84 GRAMD1A GRINA HCK HDGF HELZ2 HIRA HNRNPL HNRNPU HNRNPUL1 HUWE1 IGF2R ILF3 INCENP
INPPL1 INTS1 IPO7 IRF7 ITGAX KDM5C KHSRP KMT2B KPNB1 LAMP1 LASP1 LILRB2 LILRB3 LILRB4 LMNB1 LMNB2 LRRC59 MAFG MAN2B1 MAPKAP1 MAPKAPK2 MAVS MGAT1 MOGS MTA2
MTPN MX2 MYH9 MYO9B NACC1 NCF2 NCKAP5L NCOR2 NDST1 NFKB2 NOTCH2 NPLOC4 NSD1 NUP205 OGFR OSCAR PBX2 PFKFB3 PHRF1 PIK3R5 PILRA PIP5K1A PKM PKN1 PLEKHO1
PLEKHO2 PPP1R12C PPP1R18 PRKDC PRR12 PRRC2A PSMD3 PTPN1 RAB35 RCC2 REXO1 RNF19B RNF40 SBNO2 SENP3 SEPTIN9 SH3BP5L SH3PXD2B SLC15A3 SLC2A6 SLC4A2 SLC6A6 SLC7A11 SMARCD1 SMG5
SOD2 SRC SRCAP SRXN1 STRN STRN4 SUPT6H SYMPK SZRD1 SZT2 TAOK2 TCF20 TFE3 TGFB1 TKT TLN1 TMEM63B TNFAIP2 TNIP1 TNPO1 TPM4 TRAPPC10 TRIM25 TRIM28 TRIO
TRIP12 TTYH3 TYMP U2AF2 UBE2E1 UBE2Z UBR4 UBTF UGGT1 USP35 VASP VCL VIM WDR1 XAB2 XPOT YBX1 YKT6 ZBTB12 ZC3H7B ZDHHC5 ZNF646 ZNF687 ZNF865 ZYX
